Organism: Xenopus laevis
Source: Gene Ontology annotations
Aspect: cellular component
Evidence codes: IDA direct assay; IEA electronic annotation; ISS sequence or structural similarity

Genes annotated directly (5):
- armc8.L (armadillo repeat containing 8 L homeolog): part of, ISS
- rmnd5a.L (required for meiotic nuclear division 5 homolog A L homeolog): part of, IDA PMID:25793641
- rnf168.L: part of, ISS; IEA
- rnf8.L: part of, ISS; IEA
- rnf8.S: part of, ISS; IEA

Genes annotated directly: part of, IEA (13):
rnf2.L ube4a.L rnf168.S ube4a.S rnf11.L eloc.S ring1.L rnf2.S rnf11.S elob.L ring1.S klhdc2.L ube4b.L

Further genes annotated to more specific terms (88):
- anapc1.S (anaphase promoting complex subunit 1 S homeolog)
- anapc10.L (anaphase promoting complex subunit 10 L homeolog)
- anapc10.S (anaphase promoting complex subunit 10 S homeolog)
- anapc11.L (anaphase promoting complex subunit 11 L homeolog)
- anapc13.2.L (anaphase promoting complex subunit 13, gene 2 L homeolog)
- anapc15.L (anaphase promoting complex subunit 15 L homeolog)
- anapc16.L (anaphase promoting complex subunit 16 L homeolog)
- anapc16.S (anaphase promoting complex subunit 16 S homeolog)
- anapc4.L (anaphase promoting complex subunit 4 L homeolog)
- anapc5.L (anaphase promoting complex subunit 5 L homeolog)
- appbp2.L (amyloid beta precursor protein (cytoplasmic tail) binding protein 2 L homeolog)
- appbp2.S (amyloid beta precursor protein (cytoplasmic tail) binding protein 2 S homeolog)
- arih1.L
- cbx2.L (chromobox 2 L homeolog)
- cbx2.S (chromobox 2 S homeolog)
- cbx7.L (chromobox 7 L homeolog)
- cbx7.S (chromobox 7 S homeolog)
- ccnf.L (cyclin F L homeolog)
- cdc23.L (cell division cycle 23 L homeolog)
- cdc23.S (cell division cycle 23 S homeolog)
- cdc26.L (cell division cycle 26 L homeolog)
- cul1.L (cullin 1 L homeolog)
- cul1.S (cullin 1 S homeolog)
- cul2.L (cullin 2 L homeolog)
- cul2.S (cullin 2 S homeolog)
- cul3.L (cullin 3 L homeolog)
- cul3.S (cullin 3 S homeolog)
- cul4a.L (cullin 4A L homeolog)
- cul4a.S (cullin 4A S homeolog)
- cul4b.S (cullin 4B S homeolog)
- cul5.L (cullin 5 L homeolog)
- cul5.S (cullin 5 S homeolog)
- dcaf10.L (DDB1 and CUL4 associated factor 10 L homeolog)
- dcaf12.L (DDB1 and CUL4 associated factor 12 L homeolog)
- dcaf12.S (DDB1 and CUL4 associated factor 12 S homeolog)
- dcaf13.L (DDB1 and CUL4 associated factor 13 L homeolog)
- dcaf13.S (DDB1 and CUL4 associated factor 13 S homeolog)
- dcaf8.S (DDB1 and CUL4 associated factor 8 S homeolog)
- dda1.L (DET1 and DDB1 associated 1 L homeolog)
- ddb1.S (damage-specific DNA binding protein 1 S homeolog)
- ddb2.L (damage-specific DNA binding protein 2 L homeolog)
- dtl.L
- dtl.S
- enc1.L (ectodermal-neural cortex 1 (with BTB domain) L homeolog)
- enc1.S (ectodermal-neural cortex 1 (with BTB domain) S homeolog)
- fbxl15.L (F-box and leucine-rich repeat protein 15 L homeolog)
- fbxl17.L (F-box and leucine-rich repeat protein 17 L homeolog)
- fbxl5.L (F-box and leucine-rich repeat protein 5 L homeolog)
- fbxl7.S (F-box and leucine-rich repeat protein 7 S homeolog)
- fbxo31.L (F-box protein 31 L homeolog)
- fbxo31.S (F-box protein 31 S homeolog)
- fbxo9.L (F-box protein 9 L homeolog)
- fbxo9.S (F-box protein 9 S homeolog)
- fbxw5.S (F-box and WD repeat domain containing 5 S homeolog)
- fem1b.L (fem-1 homolog B L homeolog)
- fem1c.L (fem-1 homolog c L homeolog)
- klhl12.L (kelch like family member 12 L homeolog)
- klhl13.L (kelch like family member 13 L homeolog)
- klhl13.S (kelch like family member 13 S homeolog)
- klhl15.L (kelch like family member 15 L homeolog)
- klhl20.L (kelch like family member 20 L homeolog)
- klhl20.S (kelch like family member 20 S homeolog)
- klhl21.L (kelch like family member 21 L homeolog)
- klhl22.L (kelch like family member 22 L homeolog)
- klhl22.S (kelch like family member 22 S homeolog)
- klhl25.L (kelch like family member 25 L homeolog)
- klhl25.S (kelch like family member 25 S homeolog)
- klhl40.S (kelch like family member 40 S homeolog)
- lrrc58.S (leucine rich repeat containing 58 S homeolog)
- mad2l2.S (mitotic arrest deficient 2 like 2 S homeolog)
- pef1.L (penta-EF-hand domain containing 1 L homeolog)
- phc2.L (polyhomeotic homolog 2 L homeolog)
- rbx1.L
- rbx1.S
- rnf31.S (ring finger protein 31 S homeolog)
- rnf7.L (ring finger protein 7 L homeolog)
- skp1.L (S-phase kinase-associated protein 1 L homeolog)
- skp1.S (S-phase kinase-associated protein 1 S homeolog)
- skp2.L
- spop.L (speckle type POZ protein L homeolog)
- spop.S (speckle type POZ protein S homeolog)
- spopl.L (speckle type POZ protein like L homeolog)
- spsb3.L (splA/ryanodine receptor domain and SOCS box containing 3 L homeolog)
- tnfaip1.L (TNF alpha induced protein 1 L homeolog)
- trpc4ap.L (transient receptor potential cation channel, subfamily C, member 4 associated protein L homeolog)
- ube2c.L
- ube2s.L
- ube2s.S

GO term: ubiquitin ligase complex
A protein complex that includes a ubiquitin-protein ligase and enables ubiquitin protein ligase activity. The complex also contains other proteins that may confer substrate specificity on the complex.
Identifier: GO:0000151
Parent terms: is a intracellular protein-containing complex; is a transferase complex
Child terms with annotated genes: nuclear ubiquitin ligase complex (24); cytoplasmic ubiquitin ligase complex (1); cullin-RING ubiquitin ligase complex (82); LUBAC complex (1)
